GO0014032 neural crest cell development
Homo sapiens, miEAA, miRWalk GO mature

microRNAs (33):
hsa-miR-155-5p, hsa-miR-378a-3p, hsa-miR-224-5p, hsa-miR-199a-5p, hsa-miR-9-5p, hsa-miR-339-5p, hsa-miR-203a-3p, hsa-miR-148b-3p, hsa-miR-145-5p, hsa-miR-124-3p, hsa-miR-1236-3p, hsa-miR-615-3p, hsa-miR-196a-5p, hsa-miR-630, hsa-miR-182-5p, hsa-miR-181a-5p, hsa-miR-128-3p, hsa-miR-132-3p, hsa-let-7b-5p, hsa-miR-1-3p, hsa-miR-335-5p, hsa-miR-138-5p, hsa-miR-204-5p, hsa-miR-940, hsa-miR-877-5p,
hsa-miR-27b-3p, hsa-miR-10a-5p, hsa-miR-324-5p, hsa-miR-193b-3p, hsa-miR-545-3p, hsa-miR-101-3p, hsa-miR-200c-3p, hsa-miR-455-3p
